Organism: Homo sapiens
Source: Probes & Drugs

Targets (4):
- FBXO3 (F-box protein 3): biochemical pActivity 5.0
- FFP: biochemical pActivity 4.1
- KDM4E (lysine demethylase 4E): biochemical pActivity 4.88
- TDP1 (tyrosyl-DNA phosphodiesterase 1): biochemical pActivity 4.9

Compound: XANTHURENIC ACID
